# Gait Disturbance, CTCAE

Organism: Homo sapiens
Source: DisGeNET, all sources
Class: Finding

Score 0.1 to 0.3 (299):
ACOX1, ADCY5, APP, FAS, AR, ARL3, ARSA, ASAH1, ATM, RERE, BMPR1A, C4A, CA8, CAPN3, ENTPD1, CFL2, LYST, CHRNG, ERCC8, CCR1, COL2A1, COL9A1, COL9A2, COL9A3, COMP,
DCC, DNA2, DYNC1H1, DUSP6, DYRK1A, TOR1A, EIF2B1, FKTN, FGF8, FGFR1, FLII, FLNA, MTOR, FTL, FUS, GABRD, B4GALNT1, GALT, GBA1, GBE1, GCDH, GJA1, GJB1, GLB1, GLRA1,
GLRB, GRN, MSH6, HLA-B, HNRNPH2, DNAJB2, HSPG2, IL10, IL12A, ANOS1, KRAS, L1CAM, LAMA2, LAMP2, LMNA, LMNB1, EPCAM, MAPT, MATN3, MECP2, MEFV, MLH1, MMP2, MMP13, MPV17,
MPZ, MSH2, MTHFR, MTM1, MTR, MTRR, MT-TK, MYH3, MYH7, NEU1, NF2, TONSL, NOTCH3, NPHP1, OPA1, PRKN, PDE6D, PDGFB, PDGFRB, PEX6, PIK3CA, PLOD1, PMP22, PMS1, PMS2,
POLG, PRPS1, HTRA1, PSEN1, ALDH18A1, RANBP2, RELA, RPS6KA3, RPS20, RYR1, SBF1, SCN4A, SKI, SLC6A8, SLC20A2, SOX10, SPTBN2, SRP54, STAT4, ELOVL4, VAMP1, TACR3, TAFAZZIN, TBP, TGFBR2,
NKX2-1, TLR4, TTPA, TYROBP, UBA1, VCP, VDR, VHL, VLDLR, WNT1, EPM2A, PABPN1, KLRC4, OFD1, KCNAB2, IKBKG, ELP1, CASK, PRKRA, PDE8B, EED, HESX1, FGF17, CCN6, SQSTM1,
EIF2B4, EIF2B3, EIF2B2, EIF2B5, AP1S2, AIFM1, SLC6A5, LARGE1, HS6ST1, EIF2AK3, PIGL, GABBR2, CEP104, KIAA0586, KIAA0753, FIG4, MFN2, MAFB, GNE, DNM1L, ATP6AP2, GPHN, SIGMAR1, TFG, SEMA3A,
TUBB4A, NDRG1, PIBF1, DEAF1, POMT1, RAI1, PNPLA6, PRDM5, LDB3, ERLIN2, FAN1, DKK1, CCT5, SETX, IQSEC2, PMPCA, VPS13A, KATNIP, CUX2, RPGRIP1L, ATP13A2, ZFYVE26, SLC39A14, FRRS1L, FLRT3,
PLEKHG4, CHMP2B, NSMF, TCTN3, ZBTB20, MLH3, B9D1, MMADHC, PGAP2, GMPPB, POMT2, MECR, SBDS, CHCHD2, GLRX5, TMEM216, UBAP1, SPG21, ERAP1, ATP8A2, TREM2, GDAP1, TMEM106B, IL17RD, AHI1,
APTX, MKS1, RNF125, POMGNT1, CHD7, PIGV, WDR11, INPP5E, TWNK, THOC2, MCOLN1, JPH3, CC2D2A, ALS2, TRPV4, PROK2, FKBP10, PRDM16, SEMA4A, TMEM237, CPLANE1, DDRGK1, ZFTA, FKRP, TCTN1,
EFL1, CSPP1, TCTN2, PANK2, OPA3, SPG11, ARMC9, SPRY4, C19orf12, COA8, ZNF469, KISS1R, PIGO, ATAD1, PIGY, WNT3A, LYRM7, TMEM67, PGAP3, PIGS, CEP41, NIPA1, WDR81, MICOS13, SYT2,
PROKR2, TANGO2, DNAJC21, VPS37A, NDUFAF6, B3GALNT2, IL23R, CEP120, RNF168, ARX, ARL13B, C9orf72, HYLS1, PIGW, CCDC141, FAM149B1, UBAC2, TUBB2B, KIF7, NHLRC1, FEZF1, KBTBD13, SNORD118, IL12A-AS1

UMLS: C4551915
